Organism: Homo sapiens
Source: Enrichr library Enrichr Users Contributed Lists 2020
Set type: gene lists contributed by users
Resource: https://maayanlab.cloud/Enrichr

Genes (369):
ABCA4 ACADL ACAN ADAM33 ADAMTS2 ADAMTS20 ADAMTS5 ADAMTS9 ADORA1 ADORA2A ADORA2B ADRA1B AIPL1 AKR1C1 AKR1C2 AKR1C3 AKR1C4 ALAS2 ALDH1A2 ALDH1A3 ANGPT2 APLNR APOA1 APOA4 ARHGAP29
ARHGAP31 ASCL4 ASS1 ATP12A ATP6V0D2 ATP6V1B1 BBS7 BDNF BIN2 BMP6 BNC2 BOC BST2 CA4 CACNA2D2 CAMK1G CAPSL CBLN1 CCDC110 CCDC33 CCDC80 CD164L2 CD177 CD44 CD52
CD8B CD8B2 CD9 CDA CDH15 CDKN2A CDKN2B CENPW CEP55 CER1 CFH CFHR1 CFHR2 CGA CHD5 CHRFAM7A CHRNA7 CHST2 CHST4 CHST7 CLIC6 CNR1 CNTFR CNTN1 CNTN6
COL13A1 COL1A2 COL22A1 COL24A1 COL5A2 COLEC12 COLGALT2 CPEB2 CRB2 CRHBP CRLF1 CRYBA1 CSF2RA CSMD1 CSPG4 CTNNA2 CUBN CYP24A1 CYP26A1 CYP2S1 DDIT4L DIO3 DIO3OS DISP1 DLL1
DLX3 DOCK8 DUOXA1 DUSP4 DUSP6 EAF2 EDN1 EGFLAM EGLN3 EMX1 ENDOD1 ENO3 EPHA8 ETV4 ETV5 EVA1A EYA2 FAM107A FAM135B FAM222A FAM43A FAXDC2 FBN1 FBP1 FEZF2
FGF8 FHL1 FN1 FOXH1 FPGT-TNNI3K FRA10AC1 FRMD4B FXYD5 GAB2 GAB4 GABRB2 GAL3ST3 GATA2 GFOD1 GGN GGT1 GGT2P GGT3P GGTLC1 GGTLC2 GGTLC3 GJD2 GLI2 GLI3 GNA14
GNG11 GPR55 GPR85 GRHL3 GRIK2 GRIN3A GRPR GSN GYG1 HAND2 HCN1 HCRTR2 HDAC9 HEY1 HEY2 HEYL HMX2 HMX3 HS3ST4 HS6ST3 HTR1A IGFBPL1 IKZF2 IL11 INSRR
IPCEF1 ITGA4 ITGB6 JAG1 JAZF1 KAT2B KAZALD1 KCNA1 KCNA5 KCNB2 KCND2 KCNH3 KCNJ13 KCNJ5 KCNK13 KEL KERA KIAA0319 KITLG KLB KLHL4 LAMA4 LAMC2 LAMP3 LEMD1
LGI4 LGR4 LHX8 LMO1 LMO2 LOXL2 LPAR6 LRFN5 LRG1 LRRC10B LRRTM3 LSAMP LUM LYPD1 MAN1C1 MAOA MB MBNL3 MEGF9 MID2 MIR100HG MORC1 MSLN MSX1 MYO3B
MYO5A MYOT MYOZ1 N4BP3 NAA30 NAV3 NCALD NCMAP NDNF NEDD4 NID2 NKX3-1 NMRK1 NOTCH1 NPR3 NR3C2 NRXN2 NTRK3 NTS NUDT8 OLFML2B OPTN OSBP2 OSBPL3 OSTF1
OVOL1 PBX3 PCDH11X PCDH11Y PCDH19 PCDHGC4 PCDHGC5 PDE3A PDE4B PDE4D PDK4 PDZD7 PGF PGR PI15 PIEZO2 PITX1 PLCB4 PLD1 PLEKHA2 PLK2 PLXNA2 POPDC3 PPM1N PRKG2
PRPH PRRG4 PTPRG PTPRZ1 RALYL RANBP2 RASAL1 RBFOX1 RDH12 RGS17 RHAG ROBO3 RPRM RUNX1 RYR2 S100A14 S100A4 SCUBE3 SDK2 SEMA3C SEMA6D SFRP2 SGCD SGCG SGPP2
SH3RF3 SIK3 SKIDA1 SLC22A15 SLC25A37 SLC35G2 SLCO2A1 SLIT2 SLIT3 SLITRK4 SMAGP SMTNL1 SOBP SORCS2 SOX21 SOX3 SP6 SPARCL1 SPOCK2 SPRED2 SPRED3 ST6GALNAC5 ST8SIA2 STAP1 STOX2
SUCNR1 SULT1C2 SUSD2 SV2B TBR1 TFAP2A TFPI2 TGFA TGFB3 THSD4 THSD7A TLE4 TLX1 TMED7 TMED7-TICAM2 TMEM200B TMEM59L TMOD1 TMT1A TNFAIP3 TNFRSF11A TNNI3K TRIM38 TRIM6 TRPC3
TRPC5 TRPM3 TSHZ3 TSLP UBASH3B UGT2A1 UNC5C UTS2 VDR VWDE WNT4 WNT5A WNT5B YPEL2 ZDHHC22 ZFP36L1 ZIC1 ZIC2 ZMAT4

Gene list: hESC differentiated to anterior foregut, dataset: cf220d7bd44fce54e57fe9b5687e4f2e
